microRNA set: GAGGUAG
Species: Sus scrofa
Database: miEAA, miRBase Seed family mature

microRNAs (8):
ssc-let-7a, ssc-let-7f-5p, ssc-let-7i-5p, ssc-let-7g, ssc-let-7e, ssc-let-7c, ssc-let-7d-5p, ssc-miR-98
